resistance to chemicals: increased (5-fluorotryptophan)
Saccharomyces cerevisiae S288C, Saccharomyces Genome Database phenotype annotations

Parent terms: is a resistance to chemicals: increased

Genes whose perturbation gives this phenotype (2):
- SUI2 (translation initiation factor eIF2 subunit alpha): unspecified, classical genetics PMID:2678106
- TAT1 (amino acid transporter TAT1): null, classical genetics PMID:7523855
